Set: H3K4me3_CD34 Cultured Cells (part 2 of 2)
Species: Homo sapiens
Database: Harmonizome dataset Roadmap Epigenomics Histone Modification Site Profiles
Set type: histone modification site profile
Association: gene-histone modification site profile associations by modification of histone near gene in cell or tissue
Measurement: histone DNA-binding by ChIP-seq

Genes, continued:
HSPA12A, PRRT2, C1orf56, MYO9A, CIMAP3, DNAI4, TTPAL, RAMP1, LMCD1, FAM222A, AFG3L2, BAMBI, NAB2, SNORD65, RBM10, TRPM2, TXN2, TMEM52, ULBP2, DNAAF9, BTAF1, SLFN5, COX11, FSIP1, RECQL4,
ASB1, MIR2277, ZC4H2, RGS10, H4C1, CD37, TMEM268, ERAL1, CCDC7, DNAJB4, TTK, CSF2RA, SUN2, ACYP2, ZNF850, ISM2, B3GNT3, SLITRK5, PLEKHA8P1, GTF2H3, UQCR11, RRAGC, SLC44A3, CCDC163, CEP104,
PACRGL, KIF15, EFCAB12, IFT88, DCPH1, ERP29, SNRNP25, LOC100130451, CIAPIN1, BAIAP2L1, THG1L, ATP5PO, EDEM2, LIG1, NDUFS7, CHD8, NDUFS8, BLOC1S5-TXNDC5, ABO, MAP3K11, SRD5A3, ZNF623, PKD1, SKA2, PLPP5,
RTN1, YJU2B, SPINT1, CCNA1, TBK1, SMIM26, RPP40, ASTE1, ZNF223, SELENOF, PEX1, NYAP1, COMMD4, STX8, NFATC2, SPSB3, MSTO2P, KMT2E, SNCAIP, USP49, TADA2A, ZNF585B, PHB1, PGLS, ELOB,
JPT2, INTS6, CCDC39, CENPQ, GPR37, RWDD2A, SCAF1, TIMM23, MIR4466, LIN7B, ABHD17C, MYBL1, NUDT11, EEF2, RABGEF1, CTHRC1, URB2, ULBP1, POLR3K, IL3RA, LTBP1, MRPS14, SNTA1, DCDC1, CIBAR1-DT,
P3H4, KLF11, ZNF287, ITPRIPL2, MIR155HG, ZNF846, SNORD104, PTK2, PSME3IP1, MIR4710, MMAA, ZDHHC6, TLK2, TLCD3A, TMEM43, MRPS17, ERCC6L, NDUFAF8, ASH1L, SYTL2, HSBP1L1, NCEH1, BRD3OS, PKD2L2, ZNF396,
ACVR1C, CYP1A1, L3HYPDH, BMERB1, SCN5A, PDK3, ATG9A, TRAPPC11, STARD5, LRRC4C, ZNF398, CTNNA1, RAB3IP, TRIP13, SLC12A4, ZNF174, RBM20, MERTK, TIGD5, PCYOX1, MVB12A, PTER, TNFSF12, DTNB, JAM2,
RFC4, RPS21, THAP7-AS1, H2BC9, FANCF, SIPA1, NAT9, TSKU, MRPL55, GJB2, SESTD1, SMCR8, FAM135A, GAB1, DKK1, MCM4, DPM3, HACD2, EFNB2, CBY1, CDC26, FAM167A, RPRML, THAP2, CYP26A1,
DDX52, ZZZ3, SLC25A29, PEAR1, NCAM2, EMC8, KCNMB4, NEK2, CEP44, GIMAP5, MIR4767, RPL23A, AMIGO1, C1orf115, ATP12A, FAM161B, PALB2, ARHGAP27, RTF2, EMCN, ZNF774, PDE8B, ZBTB20, NUP93, ASB13,
AHCYL2, KIFBP, CRADD, TBXA2R, C4orf46, SAMM50, TTLL12, POLD2, VWA8, PDSS1, GMPPA, RABGGTA, ANKS3, ZBTB45, PPP1R26, ZNF565, MIR210, RFWD3, ZNF584, ARRDC1, TMEM38B, KYAT3, NTAQ1, EEF1D, ADH5,
SYNPO2, CYTH2, DCTN2, PNPO, BCAR3, WDR38, KLHDC9, CIMIP6, THADA, SPIRE1, ABCC13, DYNLRB1, UQCR10, FAF2, AGBL2, RBM18, RAD21L1, CTSF, PCSK4, ZNF391, SUPT6H, LOC283856, MIB1, CFAP36, GNPDA2,
ZFYVE28, POLR3GL, HOMEZ, SHC4, FASTKD2, FGF2, SLC39A13, ZNF611, CEP72, ATP8B1, TAPBPL, MMGT1, PITPNB, PFKFB3, CACFD1, ATG13, ZFAND3, NEK5, WFS1, TOR4A, ANKRD28, HTATIP2, ATP5PB, KLHL12, COXFA4,
RRM2, ERVMER34-1, KBTBD4, LOC100130950, ACACA, HES6, TECPR2, PIGA, KY, PCBD2, PIGP, DAAM1, HGSNAT, ABHD6, FBLL1, ZSCAN26, KHNYN, INO80E, ZNF43, MRPL39, WDR3, SLC16A13, CREBRF, CCDC181, DOCK3,
TTC8, QPCTL, TMEM120B, TANGO6, CRK, ZNF594, SSNA1, RMP64, TRAPPC2B, RBBP4, RAPH1, RIBC2, ING5, ZNF426, CEP250, NUP35, GSS, SNORD52, DNAJC10, HECTD2, ZYG11B, TTC14, SMIM29, MIER1, KCNJ5-AS1,
FBXO4, MTARC2, CDIN1, SIK1, FAU, INPP5A, ZNF853, WDR19, MIR564, ARFIP2, PIGZ, COL6A1, TAB2, TP53BP1, INO80, TMCO1, LOC100270746, ZNF563, ERGIC3, DUSP22, LRR1, SFXN4, SLC25A6, PMVK, FANCB,
ACAP3, CGN, HSPG2, PHF7, USF1, ZNF717, LOC389247, DOCK10, CLTCL1, FBXO48, AASDHPPT, TRERF1, REEP2, DDX49, DNAH14, TXNDC5, LOC285074, PRMT9, DERL3, ANKRD35, MRPL44, NCOA7, CDK5R1, INTS4, MTBP,
DPY30, RASD1, TTPA, ASPHD1, SAXO6, PAPOLB, SLC26A6, CPED1, LOC150776, LOC344967, KRABD4, LOC283922, ZNF461, IFT56, BOC, M6PR, EHD2, ZNF347, TEPSIN, HTRA2, DMXL1, BMS1P4, CTDP1, DBI, MAP3K10,
SLC4A1AP, POPDC1, TUBG2, LINC00115, IKBKB, BAG5, ZNHIT1, CEACAM21, ADARB1, NUBPL, PMS1, DNAH6, FGF13, SNN, POLL, PPARA, ZNF610, EPS8, TCF24, MELTF, HFM1, SAP30, CDK11A, CBX3, LPP,
ASXL3, PGD, LOC644554, CFAP97, LOC391322, FBXO32, SH2D3A, DYNLT2, C5orf63, MIR34B, OSTM1, CDS1, SLC15A4, ATP5F1A, EME1, RBL1, NUDCD1, GLMP, ZNF700, TAF5L, PKIA, SEMA4F, WDR5B, QRSL1, SH3GL3,
POMZP3, PEX11G, MRTFA, DHDDS, KCTD18, C2orf15, XKR7, SNRNP200, CERKL, UBFD1, NICN1, ANKRD26, IGFBP6, PLAGL1, NHP2, UFD1, FBXO25, PHLDA1, DIDO1, TRPC1, ARHGAP19-SLIT1, MRPS16, SLC25A40, PSMA3-AS1, MFAP3L,
CYP2J2, RPUSD4, PCSK7, RAB11B, HDAC1, LMNA, RIMS3, ABL2, S100PBP, EME2, SFMBT1, LOC441242, ZNF24, ZSCAN31, STARD3, LTO1, DEDD, TMEM183A, ETV5, ZSCAN16, LOC100289495, TSGA10, C1orf21, CCT7, NUDT22,
FGGY, SLC25A44, ZNF614, DNAJC30, ANKDD1A, DPYSL2, TMED8, MRPL4, OSBPL5, USP51, CMTM4, HENMT1, HAUS2, GRPEL1, LOC283194, ZNF75A, GMNC, FHIP2B, VIRMA, SLC22A5, TMEM167B, TTI2, LCMT2, NFKBIB, ZNF582,
LOC730101, ZNF658, DBF4, NICOL1, TTYH2, LYSMD1, TIGD1, UCHL5, NDNF, SNORD58A, DLST, APLF, ZBTB39, LRFN5, ZNF571, CEP170B, ZNF362, ERC1, SEPTIN9, SIDT2, DCTN3, TRIM25, ID1, PPP2R5E, RASL10B,
DAGLB, TLR1, LIPT1, EXOC3, COQ6, AKIP1, LOC643923, NEDD9, ENTPD5, MED30, RSBN1L, H3C11, UAP1, B3GALNT2, GSTZ1, MIR1284, MORN1, PPIE, PMS2P1, SCARNA16, NUF2, OFD1, B4GALNT3, TLCD1, TMEM63B,
SURF4, ZNF691, FOXJ1, ASPHD2, BCS1L, CPSF3, PITHD1, ZNF529, ISG20L2, KATNB1, CYB5D2, XRCC4, DUSP23, TMEM260, HEATR5A, TOMM22, CC2D1A, NDUFAF7, ERP44, ATF2, HMGB2, AFTPH, CEP192, ZNF197, DUS1L,
RAB2B, TMEM60, DNAJC3, AKAP13, CYRIB, R3HDM1, GUCD1, BMP1, THAP12, KTN1, WDSUB1, HADHB, EMG1, HPGD, UCKL1, TMEM232, STX4, TCEANC, CBX8, HOOK1, DUSP4, BANF1, ZSCAN25, RIOX2, B4GALNT1,
KLHL5, LAMTOR2, LOC100288974, ATG10, SMAD7, TMEM266, BRME1, MRPL41, TLE1, AK8, BBS12, L3MBTL1, ATXN7L2, LOC100134868, DNAAF3, PICK1, NDUFV1, SHTN1, PDLIM1, NUP85, ABCG2, ZDHHC12, C1orf50, ZNF749, CCDC150,
ZFPM2, ARL2, RCBTB1, LINC00240, NAA50, BAALC-AS2, NEK11, GPX7, GLMN, STRIP2, RRN3P3, GLYCTK, FAM76A, IRAK2, KCNJ11, FIRRM, LARP1B, CDH12, CPTP, BPGM, LPAR2, COQ5, PSD3, ARG2, HELB,
MSH3, MIR3184, WDR24, FIG4, TGS1, LINC00652, PEX12, NHLRC4, MANEAL, NDUFS1, USP43, MTMR2, IL15, CABYR, TNFRSF11B, PIP5K1B, SURF2, RFT1, ZDHHC16, IRF2BP1, SON, POM121C, ZGPAT, CTR9, NUBP2,
KIDINS220, ZDHHC14, TBCD, CC2D2B, MBOAT2, VAMP4, CNNM3, SPATA7, AMMECR1L, RNF169, TMEM50B, PIGY, NSUN3, HAGH, SNRPD3, MOGAT1, ACBD4, CCDC169-SOHLH2, MTHFD2L, RIMS2, PYGB, DYDC2, ZNF747, WASHC2A, FZD9,
BSCL2, OXSR1, ZNF440, TAF9B, ZNF577, AMZ2, TMEM158, PRTFDC1, GLTP, ARHGEF7, XRCC6, ARL1, CDK19, SERTAD2, MED14, LINC00472, MIR199B, LYSET, H2BC18, LOC728730, SLC22A17, LPCAT1, IST1, GNA14, SDHD,
FNDC1, PYROXD2, RIC1, SAFB2, SPCS3, ZGRF1, PRKCI, BEX2, DARS2, AKAP11, ZDHHC8, NUMBL, PRPF31, PTCD3, ATP1A3, CNTNAP5, ZKSCAN4, GFER, SNX19, NUDT21, FNBP1L, FRMPD1, RBM43, TAF13, POLR3F,
WASHC2C, RASSF6, SCYL1, ACAD9, ADCY9, VMP1, EAF2, CPSF4, KMT5B, FLJ36777, RAB5B, TMIGD2, IP6K1, RAB22A, ABI2, BMAL2, CHTF8, CHCHD6, ABHD17B, LOC100289361, KIAA0319, GPATCH2, CYB5A, RAD17, PRIM2,
JMJD4, PATJ, ZFYVE21, ARL15, SNORA67, RTF1, TSHR, NDUFA11, VSTM4, KLF14, PRR13, SMIM11, SIN3B, ERICH5, MICAL3, FBRSL1, ZNF263, CDKN2B, OARD1, OTUB2, TM6SF1, SLFN12L, OLFML2A, TECR, DGCR2,
ZNF480, RND2, DNAJA1, MLNR, KCMF1, CCNJL, CBL, ARL2BP, RRP15, EVC, TLR3, NSMF, DYRK1A, NXF1, SERPINB8, ZNF71, TPRG1L, ZNF687, INTS12, COL24A1, PHLDA3, PTPRJ, MIR1539, SMG7-AS1, HAS3,
DDX11L2, PRR7, ZC3HAV1L, UGDH, SLC75A1, CDC42BPB, FAM156A, MTHFR, SYNE2, PCBP4, RIC8B, ZNF334, EDF1, NPBWR1, ARMCX1, AGTPBP1, INO80D, CFAP298, PPWD1, NXN, ZFTA, GDAP2, UBTD1, UBR7, RAB3IL1,
PSMD2, MPV17L, DTNBP1, UBAP2L, FBXL13, ZNRF3, LETM1, KHK, PDE3A, FSD1L, TEN1-CDK3, MMAB, POU2F1, OSGEPL1, MCPH1, MVK, C6orf62, DMAC1, ITGB3BP, ACE, DIS3, LYAR, ARAP1, EMC7, MLYCD,
NTHL1, TSPAN9, GLI3, OXT, MIDEAS, SETD6, NUDT17, XPC, VMA12, LHFPL6, INAVA, CTDSPL, OASL, MITF, ASB3, DNAJB5, RFNG, ALG6, SGK1, AGK, ING3, ZFP90, GNPDA1, PCED1A, NDUFAF2,
PTPRG, IFT52, BOP1, DLL1, PEX7, SCMH1, MLF2, SP2, ZNF133, ERO1B, TTLL7, GNPAT, USP28, ADAM32, PLOD3, PAIP2B, FAXC, ACTR3, NSUN2, ABHD18, CISD3, ZNF266, STK24, GPC5, SLC27A2,
TSTD2, PAK6-AS1, LGR5, TBC1D17, SPATA6L, AARS2, FLJ30679, ATG12, INCA1, MYO5A, KIF6, EPHX1, ACP1, CD200R1, MPZL3, ALG14, ANKRD18DP, DNAH11, PWWP2B, GPRC5A, CCNI2, PPA1, ATOH1, SLC25A16, SLC12A9,
ACTG1, COA5, TWSG1, ZNF252P-AS1, ITPR3, TPST1, SNF8, CYP4V2, ZDHHC15, EPS15, EOMES, RHPN1, AKT1S1, FAM86HP, NEGR1, SCAF8, PLEKHA7, NXT1, E2F8, ZNF367, ARHGEF37, APAF1, LOC113230, ADGRV1, NAALAD2,
RAP1GAP2, JRKL, GID4, LAMC1, RWDD1, JUNB, RPS27L, DXO, ZFYVE16, INGX, RDM1, TJAP1, DOLPP1, GK5, ADK, ICAM3, TSHZ3, SMIM8, BCL10, TTLL11, CENPH, RNMT, BTF3L4, AATF, SLC27A1,
TDRD7, ALMS1, MCM10, GDPGP1, PLEKHA1, PABPC4L, NCBP2, FASTKD3, PPIL3, SORBS1, LPP-AS2, CDKL5, CNTNAP1, CPE, GPR68, TYRO3, HSD52, STYXL1, CDR2, MTCH1, FBXO10, RICTOR, LOC100507462, THAP5, DTX3,
CYRIA, NAP1L5, TMEM117, PFN4, CD93, SIPA1L3, PAICS, VASH1, BATF3, FLRT3, STPG1, RECQL5, KHDC1, SNRPA, GPS1, ZNF30, RASA2, PFKFB4, MRGBP, ADAMTS7, PAK1IP1, DNAI7, C19orf44, RINL, PCIF1,
FIGNL1, KIF9, ZNF182, TRMT13, TMEM185B, CPQ, SDHAF4, POLDIP2, MRRF, SPICE1, THOC7, MIR4479, H6PD, SHOC2, KIF16B, LSM3, EXPH5, ZDHHC1, CA13, MRPL57, KIAA0319L, RBMS2, MED16, PIGF, TIMM17B,
MED10, UBE2D4, DALRD3, NDUFB11, EBF3, EPHX4, CYCS, DUS2, ATAD3B, RAB7A, RCL1, ABCC5, TTC22, LYRM2, FREM3, RNASEH1, GNAZ, ZNG1E, CHN1, LRCH3, NFIL3, RCOR2, IKZF5, EIF3L, DLG5,
UGCG, PSME1, NGDN, UFL1, STRADB, THEM6, RUNDC1, EIF4A3, ALG2, TMEM198, SNAP25, ZNF778, RHOV, CWC27, ARL4A, GSTM4, SMARCD2, DDX55, VRK3, TTLL3, MANEA, CHCHD2, TRNAU1AP, SHARPIN, ZNF793,
SAMD8, GIPR, PDCD5, RAB30, CXADR, RBMXL1, RPL32P3, ADAMTS6, TNPO3, KIN, IMP4, CEP170, SMIM15, ZNF487, ZIK1, TEKT4P2, ZNF626, PRPF4, GALNT4, MYCL, DMWD, LMBRD1, CPLANE2, YIPF6, ERBB3,
ABHD14B, FHIP1A, FAM86B1, GPRC5B, ZNF70, ZNF250, H2BC26, MRPL28, ZNF337, LMTK3, POLR3B, FAM168B, MYO9B, ACOX1, ZNF252P, UBE3B, C4orf36, ARHGAP44, CH25H, NAA60, BAALC, ACTB, FBXL18, GNAO1, DENND6B,
EIF2B2, FDXACB1, SQSTM1, ZCCHC17, RGP1, RNF123, GATB, KLRG2, TFCP2L1, RSPH4A, SLC4A8, CIB1, USP20, P3H1, HDAC3, PTRH1, RNF139, ZNF81, CSNK1G1, ZFP1, ARHGAP26, METTL27, USO1, CPNE8, SEMA3F,
CHFR, CFDP1, ACIN1, LOC100133315, NBEA, MED27, PSMB3, CMPK1, AFAP1L2, SLC18B1, PPP1R3D, GIPC2, BRPF3, GPR160, SLC25A5-AS1, MTMR1, IGSF9, SLMAP, PTPRE, RILP, RABL2B, DIRAS3, MRPS31, DPH6, TIRAP,
INSIG2, RNF113A, BABAM1, GPR107, KCTD7, ANKS1B, NCAPH2, CFAP221, LOC100289230, SLC16A5, ZNF140, TEAD1, RMND5B, DPH3, C1QTNF1, NELFCD, ARHGAP31, ADISSP, ANKZF1, NME6, WWC2-AS2, DPY19L3, TSR3, RBM8A, OGDH,
LIMA1, LRP10, ACYP1, IL7, MICAL1, TRMT10B, PPP1R42, DYM, DCBLD1, SLC35A5, NDUFV3, KYNU, DEMA1, CHMP1B, MRPS23, RNF217-AS1, PROCR, DHX35, AJUBA, CTH, ARMC10, SNORD75, ADAMTS14, SYT10, CDC40,
CHERP, DNAAF8, DPH1, PGM2, ANAPC2, EPB41L5, SGF29, BRPF1, PLPP4, GTF2H2C_2, NIT1, STAG3L4, B3GNT4, WDR6, ZNF28, MKNK1, TRIM45, SLC9A8, PLD1, SEMA3A, CCDC157, TOP1MT, ZNF701, PTPRD, ZMYND15,
BPHL, URB1-DT, SDR42E1, ZCCHC18, SERGEF, GREM2, DGCR6, DNMBP, TTC7B, MIMS1, PROSER2, ZNF135, GNG7, GTF3C1, ABHD14A-ACY1, LARP7, TRIM21, ZFAND1, CXCL1, TMPPE, TMEM26, FA2H, TIMM17A, DSP, DGAT2,
GATM, MIA3, SEC11C, RAB3A, WHRN, PSMC4, ME3, BRCA1, DENND1C, DRAM1, BST2, RALA, SEPTIN7P2, CIAO1, LOC728819, IKBIP, RARS2, PITPNC1, ZNF408, C3orf70, CYTH1, SLIRP, RETSAT, NAPB, SCFD1,
LIMCH1, ZCCHC14, SLC30A7, MCF2L2, STK32C, BABAM2, UNC13B, GALE, ABT1, TBL3, ZBED8L, YIPF3, TBC1D7, HAUS5, MEAF6, IARS1, DNASE1L1, ART5, C2orf76, AHI1, SLC35E4, ZNF808, CLPTM1L, ADCK1, PARD3B,
MAPK11, OTX1, SLC35D4, CDPF1, CCDC159, IPPK, RCAN1, WWOX, TMEM86A, FZD3, DYNLT2B, TAF10, PLBD1, ATP5PD, EFNA4, HBP1, ICAM5, RANGAP1, DET1, NDUFAF4, ARL14EP, ZNF226, FLCN, ADGRL1, NIPAL1,
UNC93B1, SNX15, TSPAN5, PGAP1, UST, SEC61G, MYEF2, VCPKMT, PFN2, PPID, DSN1, UQCRQ, EXTL3, PLEKHH1, SETDB1, CAMTA1, NPM3, TRAPPC13, ASPSCR1, LRRCC1, MYSM1, SLC46A2, LIN7C, PASK, FRMD6-AS1,
SPA17, TAF3, TMEM219, SPIN2B, PSMB7, DBT, SLC35D2, SEC14L5, CNOT6L, PEAK1, STX2, RPF2, RAB9B, ZNF823, PTGFRN, TUBD1, CHCHD4, ZNF559-ZNF177, BIN1, DPF3, LOC100287944, LRTOMT, ZNF555, ZNHIT3, PIAS4,
APLN, FBXO30, REEP1, HCRTR1, HMBOX1, IRAK1, IGSF9B, CDC42BPG, ZFAT, TMEM203, PRKAG1, ZNF721, BBS2, SHISA5, PHF5A, MAEA, BST1, LRRC34, PRKAR2A, EEA1, AIFM2, CSTF2, CFAP20DC, LETMD1, FLYWCH2,
DTD2, ERI3, ACOT4, SARNP, SMPD4, TMBIM4, SRP72, WDR91, MRPL12, TUBGCP5, GPC2, ZXDA, PRKN, POLR1A, CA5B, ATG4A, ZC3H15, TTLL1, CFAP53, ZNF234, CAPN5, TRIP11, DNAAF5, HDAC11, GPN1,
STT3A, URGCP, JAK1, BBS4, SENP7, REV1, RNF26, HACL2, ZNF14, CHAF1B, TLL1, PDHB, ABCC4, CLU, TRADD, COMT, PPAT, KCNK9, PXDN, MIR31HG, POLR2J3, SMAD5, RFESD, UCP1, UBAP1,
TSTD1, ITPKC, SFSWAP, ETFDH, ZFYVE27, FAT1, RBKS, CYP39A1, DSCC1, C1QTNF2, DISP2, CASC15, HASPIN, NSL1, C9orf40, LNP1, RARG, CEP126, IFT70A, MRPL20, NLN, HSPA4L, KAT2B, PTGS2, VEGFC,
TMEM116, SMO, SUPT3H, RASSF3, SLC27A6, TTC9, LLGL1, POFUT2, DNPH1, SLC7A6OS, ATP5MC1, DENND5A, TPD52L2, ZNF230, ZNF18, WWTR1-AS1, GALNT10, EIF4EBP3, MESP1, MTERF4, COPS4, DMAC2L, DAD1, MT3, CA2,
VPS33A, FDXR, PCYOX1L, ENGASE, LOC100130987, FKTN, NDUFA13, PRRG4, TADA2B, CSTF3, SKA1, TTLL9, BOLA3, E2F7, PGBD4, PC, BCKDHA, GTF2H5, COPS2, HAUS8, MAK16, CSNK2A1, GUCY2D, COCH, MICU3,
AKR1E2, ANAPC10, ERCC6, DPP9, SAP130, SP4, CETN3, ZFP30, SLC35A3, PRDX5, OBI1, UBLCP1, ELOF1, ANKH, CCDC28A, CCDC62, TMEM128, ANKRD49, LOC284023, SEPHS1, TMEM8B, STXBP6, PDHA1, POLH, MISO1,
PEPD, MOSMO, NUDT12, MTFP1, TMED3, CDKL1, TMEM256, UTP4, LRRC45, ATOSA, SYNJ2BP-COX16, UBN1, ZNF134, AGRN, CCPG1, CEP83, ANKRD34A, NAGK, WWC1, ZBTB7A, SNX17, CDCA2, USB1, AGBL5, CEBPE,
REV3L, COQ3, ZDHHC7, WDR81, TAPT1, HACD4, ZNF528, PIP4K2C, HEY1, ADCK2, RITA1, PLXNA2, LTAP1, FLVCR2, ZNF789, GOLGA1, CCNE1, LDLRAD4, ZNF879, SRP14, STAU2, TYK2, MLH3, MTG2, FOXO4,
ARHGEF11, GPR161, NAIF1, CNPY4, FAM66B, ITGB1BP1, TOM1L2, DCUN1D1, HSCB, AFG3L1P, ATAD3A, SNORD12B, TMEM74, PRTG, RNF187, PRKACA, CHRNA5, SZT2, OSTF1, YES1, SPRYD3, RHBDF1, LOC286059, GNPTG, LHX4,
WIZ, CEP19, LRRN2, AFG1L, NUDT6, KAZALD1, MRPL18, CCDC134, TBC1D2, BASP1, TMEM167A, LOC100505715, CYB5D1, WDFY3, TRMT2B, LSM11, ZNF429, PRKRIP1, GOLGA2, TUBG1, SOX21, EIF1AD, ADAR, TBC1D32, ANKRD11,
EOLA1, KLF10, ZNF285, OPHN1, VGLL3, TRPM7, LINC00235, TXNDC17, MAP9, SASS6, ENPP4, PYGO1, COX4I1, KBTBD7, MIR4469, UBR4, ISCA2, INVS, MYO10, TRIM23, PPP2R5B, GRIPAP1, STAT6, N4BP2, NUMA1,
PLD3, COQ9, ZNF271P, IFIT1, ASIC1, BBS1, RIPPLY3, LRRC8B, CIAO3, ANKS6, PLXNA4, WASF3, MCMBP, AK5, NMRK1, RMI2, BCAP29, SPAG5, SNORD2, RTP4, GPR19, ZNF354C, NEUROG3, NTPCR, CCDC87,
TMED2, IFT25, CMAHP, AP3M2, LOC646626, DDX54, TTC29, BUB1, STRADA, APOOL, PLK4, MYOF, AASDH, UQCC3, TIAM1, CACHD1, EXOSC5, SHPK, MIR451A, ALKBH1, PERP, PSMA7, NAPRT, LOC399815, ZSCAN32,
RPL27, SMUG1, ANKRD16, MIR3936HG, RALGPS1, YJU2, ARSA, RBM48, RAB4B-EGLN2, GSDMD, SEPTIN8, DOCK1, MGAT4A, TEC, PALS1, WWP1, SMTN, GULP1, STX12, CENPL, MIR1181, FAM24B-CUZD1, ZNF815P, ALS2CL, PLEKHA3,
CAPNS1, SEC23IP, SRSF11, PREPL, NBAS, SNORA16A, SQOR, SLC9B1, ALDOA, ABTB1, DRAP1, ZNF225, SLC35F2, PEX13, GLS2, CEP63, SNRNP40, TMCC3, TMEM229B, VPS4A, NHLRC1, SLC22A23, MGMT, PEMT, SORD,
LOC644656, PROK2, TBCB, TSPAN33, JOSD2, EIF2B1, PTS, SLC33A2, FBXO16, FAHD2B, BRAP, RAB31, KCNT2, UBE4A, TTLL13, NDUFA7, HNRNPA3, POLA1, SACS, GTF3C2, ZNF613, N4BP2L1, ZNF775, APBA1, UBE2D3,
SPATA4, MED29, PHAF1, FBXL6, POM121L2, FAM86EP, PDSS2, ZNF486, NSMCE3, TMEM134, KCND1, EEF1DP3, USP34, SEMA4B, DNAAF10, INKA2, CARMIL2, NEK9, DIRAS1, SYP, RIMKLA, MACF1, LOC100294362, COQ4, TOMM40,
CMSS1, FMC1, SERHL2, PIK3R2, ZNF165, RELB, CDCA3, SMAGP, C15orf40, SLC38A6, HEATR6, SLC25A23, FSAF1, KMT5A, S100B, KLHL22, EIF4E2, DCAF16, DDX5, SRXN1, RBM42, HCFC2, OGFOD3, RILPL1, RPL39L,
NQO2, ZRANB2-AS1, SNX29, CENPN, ZNF93, CCDC43, TRIM52, RPL28, ENKD1, PRR5-ARHGAP8, NDUFAF6, PRDM10-DT, JCAD, U2SURP, H2BC21, TIGD4, LOC100287015, SELENON, ENDOV, CIT, POP4, ZNF878, ZNF780B, ORC1, SNORD26,
HIBCH, ADCY1, PDE1A, ARMC2, ARID4A, SVIL, ZNF525, ZNF233, LOC100134368, PELI3, DORIP1, LRRC49, TPI1P2, TRIM14, TECPR1, AURKA, POLD4, ARMH4, MIR3178, FAM24B, CHAC2, NDUFA12, POLM, RAB4B, BRAF,
PAQR3, C14orf119, GYS1, SAMD1, QARS, RCOR3, GPRASP1, ST3GAL5, DDX6, SNU13, CNNM2, ADGRF3, MIR718, EARS2, SMG7, PON2, INPP5K, ERBB2, MYO6, CDCA5, ZNF177, ZNF702P, ATP5PF, SNX24, MSX2P1,
MIR4651, PCDH10, CD40, TCF7, GPAM, CLASRP, SLC40A1, PDHX, HIP1, SMG5, ICA1L, BEND5, CAMK2D, OSBPL3, ARHGAP42, EIF3B, CEP43, KIAA1549, STARD10, METTL24, ME1, SLC30A9, IPO9, ACO1, ANKRD18B,
SCNM1, NARS2, IL17D, HAS2, USP53, PAFAH2, NSMCE1, SNW1, BOLA3-DT, ENSA, LOC100507600, GIPC1, PRPF40B, CCDC63, C16orf95, FANCM, GLRX5, ACP2, BICC1, LEMD2, MAVS, WDR59, TMEM121B, PRKAB2, C3AR1,
ZNF672, RMDN3, SH2D5, LRRK1, ZNF547, NECTIN1, PSMD7, DPY19L2P2, CYFIP1, SLC35F1, FNTA, CDKAL1, KIF2C, SNORD59A, FAM86C1P, MYNN, MFSD6, MAGED1, C8orf33, GPR12, LRRC75A, AIDA, MAK, RIC8A, SCML1,
DNTTIP2, CYB5B, STAR, NTNG2, EXOSC7, CD2BP2, SUGP1, SLC25A42, UBTD2, MIR760, ZNF189, ZPBP, POLRMT, TMEM150A, APOC1, ZKSCAN8, XRRA1, ZNF502, F2R, ITPA, ZNF572, ENPP2, TUBGCP3, SBDS, CDO1,
CEP70, SANBR, LOC100506368, ETV3, MRTFB, GRAMD1C, C8orf48, IBTK, RPS28, B3GNT1, MCEE, TULP3, HNRNPA1L2, RBMS3, ANKRD42, METAP2, ARHGAP12, H3-3A, SEPSECS, PGAM5, NFIC, SKIC8, ZBTB5, GALNT6, RASAL3,
CNTNAP2, LOC730102, POLR2D, TMEM106B, NAA38, RWDD4, ZNF836, C8orf34, DUSP16, EEF1G, GUSBP1, CD276, H2AC20, CXCL16, LOC728743, MTFR2, PGBD1, KCTD6, MED23, SLFN12, ZFP37, ASAP2, SRSF12, NME5, ZFP14,
CRYGD, CENPBD1P, MRPL9, PRPF38A, TIMM29, DPCD, HLCS, RPL7, NCAPG2, CBX7, ZNF559, DNAL1, AHI1-DT, SFR1, MALT1, RETREG3, ATP1A1, TFB1M, DPM1, GPC3, EMBP1, ELMOD3, NPAT, TOR1B, ZNF333,
SDHAF2, KBTBD2, LENG9, HS3ST3A1, PLAG1, MRPS33, ATRIP, ARHGAP33, ERCC6L2-AS1, TMEM50A, ZNF154, CDYL2, FBN2, OST4, RELL2, MORN2, NMT2, C16orf54, MAPKAPK5, EIF5B, ZFC3H1, NIF3L1, MIR4783, LRIG1, MED12L,
CYP2U1, SLC66A3, IK, KLHDC3, NFAT5, CALCOCO1, FBXO2, CDH10, TM9SF1, LOC100507501, PARD6G, DYNC1LI1, FRA10AC1, GLE1, MAP3K15, IFT70B, TBC1D16, LOC642852, ECI2, PBK, GSTCD, LCLAT1, SNORD27, GEMIN6, AGL,
SPINDOC, ANO10, PPM1J, MBOAT1, ZNF8, IRS2, CRELD2, COX7C, CWF19L1, AFAP1L1, MDH2, NIPSNAP3B, TVP23C, JPH1, MRPL47, MAGI3, FAM86FP, VOPP1, PPCS, UQCRC2, KLC4, RNGTT, ZSWIM6, TMEM59, E2F6,
USP27X, SPAG5-AS1, PLCD3, POPDC3, SRSF6, ZNF7, CWC15, BBLN, CERS5, ZNF620, SNX6, UNC119B, USP37, ARL16, ATP6V1D, ZNF346, NRG4, TMA7, ZMYM2, CD86, CACNB2, DDX21, FZD4, LMBRD2, CPSF2,
FAM47E, RTN4IP1, SLC35E2A, RBM11, TMEM209, CLOCK, ZNF235, CDK5RAP1, RNF182, FRRS1, FAM220A, AAMP, LYPLA2, CELSR2, ARHGAP22, ESRRA, CREBBP, IPO13, DGKQ, THNSL1, NUDT8, REEP6, DNM1P46, PPM1E, MYLK-AS1,
STOX1, CFAP43, LOC389765, PEX3, ZNF446, CTNNAL1, ZNF142, CRYBB2P1, PANX1, SPOUT1, ZNF25, OPTN, HERC3, SUV39H1, PRDM2, SPEF2, ZNF816, NEO1, ADPRH, WDR35, KIAA1328, HYKK, COG5, SNAPC1, SLC22A4,
SNX14, ARHGEF18, UNC5C, FAIM, TVP23C-CDRT4, GPR63, ERMAP, CAP2, PSPH, ITFG2, CCDC85A, MTX3, SLC25A24, AGPAT4, USP31, GGCX, FMO5, RBM45, NEK10, GINS2, NKX3-1, SNX32, LOC646762, HOMER3, DHX30,
NUP188, NDUFA2, MYO1D, IWS1, PHTF2, ETFA, ABCG4, ABHD14A, FKBP9, ERICH1, CEP112, QSER1, FZD2, IL12A, VTRNA1-3, PGAP3, ZNF222, C19orf12, PLEKHH2, COL2A1, CDK8, DNAJC27, ISOC1, HDHD2, ADGRG6,
TRPC2, HTR7, C22orf23, PURG, ESD, KIF3C, RAMAC, CNTLN, GPAT3, STIMATE-MUSTN1, ZNF155, KIF18B, CAPS2, TRAPPC2, PFDN5, ASF1B, BBS5, MCRIP1, KREMEN1, PCOTH, ITFG1, ROPN1L, BCCIP, INPP4A, DSTYK,
SIRT5, LINC02913, ZNF41, PTPA, RIGI, AMOTL2, GAL, SNX22, NECTIN3, EBF4, ROR2, CCNF, GPATCH4, FAAP100, RIPK3, TMEM154, NKD1, C17orf100, RSPRY1, GARRE1, PI4KA, ZNF121, SF3B2, TBCK, H3P6,
IRAK1BP1, SRM, HERC6, TGFB1I1, PHKB, ASB16-AS1, EMC2, GAS7, SLC35E1, DCTD, ST8SIA1, PRR19, EPHB3, HP1BP3, WDR20, SRGAP1, BMPR1A, HEATR5B, ZNF875, SIRAL1, LOC100288069, MAN2C1, EAF1, RB1CC1, TMEM216,
FAM86C2P, RCBTB2, ACADSB, DISP3, DNAAF4-CCPG1, CAMSAP2, ZXDB, KBTBD11, CAMKK1, RAP2A, WT1-AS, LPCAT4, RPUSD1, CLASP1, STRBP, TRNT1, MIR639, ARHGAP10, MTIF2, ZNHIT2, PXMP2, CASC3, ANKRD40, ZNF561, SFXN2,
SNORD1C, NOL11, LRGUK, ASB8, FAM117B, TMEM160, KTN1-AS1, SRCAP
